# NONHSAG003372

Organism: Homo sapiens
Source: miEAA, NPInter precursor

microRNAs (10):
hsa-mir-107 hsa-mir-196a-2 hsa-mir-24-1 hsa-mir-29c hsa-mir-32 hsa-mir-320a hsa-mir-411 hsa-mir-448 hsa-mir-6807 hsa-mir-98
